Histone H2A/H2B/H3
Caenorhabditis elegans, WormEnrichr library InterPro Domains 2019

Set type: genes whose proteins contain a domain or belong to a family

Genes (54):
cpar-1, hcp-3, his-11, his-12, his-13, his-15, his-16, his-17, his-19, his-2, his-20, his-21, his-22, his-25, his-27, his-29, his-3, his-30, his-32, his-33, his-34, his-4, his-41, his-42, his-43,
his-44, his-45, his-47, his-48, his-49, his-51, his-52, his-53, his-54, his-55, his-57, his-58, his-59, his-6, his-61, his-62, his-63, his-65, his-66, his-68, his-69, his-7, his-70, his-71, his-72,
his-74, his-8, his-9, htz-1
